# Ctsl

Organism: Mus musculus
Source: miEAA, miRTarBase mature

microRNAs (4):
mmu-miR-26a-5p mmu-miR-329-3p mmu-miR-362-3p mmu-miR-466i-3p
